Pathway: Fructose biosynthesis (FRUCBIO)
Species: Drosophila melanogaster
Database: FlyBase metabolic pathways
Identifier: FBgg0002051
Parent terms: subgroup of Carbohydrate metabolism (CARMET)

Members (4):
- Akr1B (Aldo-keto reductase 1B)
- CG10638 (uncharacterized protein)
- Sodh1 (Sorbitol dehydrogenase 1)
- Sodh2 (Sorbitol dehydrogenase 2)
